Compound: WAY-614614
Species: Homo sapiens
Database: Probes & Drugs

Targets (7):
- LMNA (lamin A/C): biochemical pActivity 4.9
- MAPT (microtubule associated protein tau): biochemical pActivity 4.85
- RORC (RAR related orphan receptor C): biochemical pActivity 6.1
- PTPN11 (protein tyrosine phosphatase non-receptor type 11): biochemical pActivity 4.9
- ALDH1A1 (aldehyde dehydrogenase 1 family member A1): biochemical pActivity 4.4
- TSHR (thyroid stimulating hormone receptor): biochemical pActivity 4.6
- TP53 (tumor protein p53): biochemical pActivity 5.57
